Organism: Homo sapiens
Source: DSigDB
Evidence: PubChem bioassay activity

Targets (4):
- NR3C1 (nuclear receptor subfamily 3 group C member 1): Potency 48.9722 uM
- HSPB1 (heat shock protein family B (small) member 1): Ratio Potency (uM) 57.0974 uM
- NFE2L2 (NFE2 like bZIP transcription factor 2): Potency 48.5577 uM
- ESR1 (estrogen receptor 1): Ratio Potency (uM) 50.8881 uM; Potency 54.9477 uM

Compound: 2,4-DECADIENAL
